Gene set: GOBP_CORTICAL_ACTIN_CYTOSKELETON_ORGANIZATION
Species: Homo sapiens
Database: MSigDB 2026.2.Hs, GO biological process
Description: cortical actin cytoskeleton organization
Exact source: GO:0030866

Members (36):
VIL1, ARPC2, RACGAP1, ROCK1, EPB41L2, DLG1, IQGAP3, LLGL1, PLEC, ARF6, ANLN, IQGAP1, LLGL2, ACTR3, IQGAP2, EPB41, ACTR3C, RTKN, ACTR3B, ROCK2, VPS4A, ARPC1B, EPB41L1, EPB41L3, RHOQ,
NCKAP1L, EZR, ECT2, PDCD6IP, RAB13, ARPC1A, KCNC3, LCP1, MISP, PLEK, NCKAP1
